nuclear periphery
Xenopus laevis, Gene Ontology annotations

The portion of the nuclear lumen proximal to the inner nuclear membrane.

Identifier: GO:0034399
Parent terms: is a cellular anatomical structure; part of nuclear lumen
Child terms with annotated genes: nuclear lamina (7)
Aspect: cellular component
Evidence codes: IDA direct assay; IEA electronic annotation; ISS sequence or structural similarity

Genes annotated directly (2):
- tpr.S (translocated promoter region, nuclear basket protein S homeolog): located in, IDA PMID:9024684; IEA
- nup93.L (nucleoporin 93kDa L homeolog): located in, ISS

Further genes annotated to more specific terms (7):
- lmna.L (lamin A/C L homeolog)
- lmnb1.L (lamin B1 L homeolog)
- lmnb1.S (lamin B1 S homeolog)
- lmnb2.L (lamin B2 L homeolog)
- lmnb2.S (lamin B2 S homeolog)
- lmnb3.L (lamin B3 L homeolog)
- lmnb3.S (lamin B3 S homeolog)
